# enlarged lymph nodes

Organism: Mus musculus (genes given as human orthologs)
Source: Harmonizome dataset MPO Gene-Phenotype Associations
Set type: phenotype
Association: gene-phenotype associations from phenotyping studies of knockout mice
Measurement: association by various assays depending on phenotype

Genes (104):
ANK1 B3GNT5 BCL2 BHLHE40 BIRC3 BST2 CACNB4 CARD11 CBL CD200 CD247 CDKN1A CDKN2B CDKN2C CEBPB CEBPE CHD2 CISH CORO1A CTLA4 CTSV CXCR2 CYLD CYP27B1 DEF6
ESR2 FAS FASLG FCGR2B FOXC2 FOXO3 FOXP3 FZD9 HLA-DQA1 HMOX1 HPRT1 IKZF1 IL2 IL2RA IL2RB IL6ST INPP5D IRF2 IRF4 IRF8 ITGAL ITGB2 KCNE2 LAT LBR
LYN MARK2 MCM4 MEFV MGAT2 MSMB MUC2 MYC NFATC2 NFE2L2 NFKB1 NFKB2 NFKBIZ NLRP3 PDCD1LG2 PELI1 PKP3 PLCD1 PLG PRKCD PRKCH PRKDC PTEN PTPN2 PTPN22
PTPRC PTPRCAP RASGRP1 RASSF5 RC3H1 REL SH2B3 SH3BP2 SLC29A3 SMAD3 SNORD50A SNORD50B SPTA1 TANK TBXA2R TGFB1 TLR4 TNFRSF13B TNFSF12 TNIP1 TNS2 TP63 TRAF3IP2 TREX1 TRIM21
UNG ZBTB46 ZC3H12A ZFP36

Link: http://www.informatics.jax.org/searches/Phat.cgi?id=MP:0000702
